Relations of Homo sapiens CHML in curated interaction databases, through Pathway Commons

CHML interacts with BCAR1 (BioGRID) [PMID 33001583]; CANX (IntAct/BioGRID) [PMID 29568061]; EMD (BioGRID) [PMID 34079125]; GAN (BioGRID) [PMID 35831314]; IFITM3 (BioGRID) [PMID 34709727]; LAMTOR1 (BioGRID) [PMID 34079125]; LMO1 (BioGRID) [PMID 33961781]; MTCH2 (BioGRID) [PMID 32877691]; PSMA1 (BioGRID) [PMID 26344197]; RAB10 (IntAct) [PMID 26824392]; RAB11A (IntAct/BioGRID) [PMID 28514442, 29568061, 33961781, 34079125, 37232246]; RAB11B (IntAct/BioGRID) [PMID 26186194, 28514442, 33961781]; RAB14 (BioGRID) [PMID 35271311]; RAB17 (IntAct/BioGRID) [PMID 26186194, 28514442, 33961781]; RAB1A (IntAct/BioGRID/HPRD) [PMID 8294464, 9730828, 28514442, 33961781]; RAB1B (IntAct/BioGRID) [PMID 26186194, 28514442, 33961781]; RAB20 (BioGRID) [PMID 33961781]; RAB21 (BioGRID) [PMID 33961781]; RAB24 (BioGRID) [PMID 33961781]; RAB25 (BioGRID) [PMID 37232246]; RAB26 (BioGRID) [PMID 33961781]; RAB27A (BioGRID) [PMID 33961781]; RAB27B (IntAct/BioGRID) [PMID 28514442, 33961781]; RAB29 (IntAct/BioGRID) [PMID 28514442, 33961781]; RAB2A (BioGRID) [PMID 34079125].
CHML interacts with RAB2B (BioGRID) [PMID 33961781]; RAB30 (IntAct/BioGRID) [PMID 28514442, 33961781]; RAB31 (IntAct/BioGRID) [PMID 26186194, 28514442, 33961781]; RAB32 (IntAct/BioGRID) [PMID 26186194, 28514442, 33961781]; RAB33A (BioGRID) [PMID 33961781]; RAB35 (BioGRID) [PMID 34079125, 35271311]; RAB3A (IntAct/BioGRID/HPRD) [PMID 8294464, 12535645, 26186194, 28514442, 33961781]; RAB3B (BioGRID) [PMID 34079125]; RAB43 (BioGRID) [PMID 33961781]; RAB4A (BioGRID) [PMID 33961781, 34079125, 35271311, 37232246]; RAB5A (IntAct/BioGRID/HPRD) [PMID 8294464, 9730828, 28514442, 29568061, 33961781, 34079125]; RAB5C (IntAct/BioGRID) [PMID 28514442, 33961781, 34079125]; RAB6A (BioGRID/HPRD) [PMID 8294464]; RAB6B (IntAct/BioGRID) [PMID 28514442, 33961781]; RAB7A (BioGRID) [PMID 34432599, 35271311]; RAB7B (IntAct/BioGRID) [PMID 28514442, 33961781]; RAB8A (IntAct) [PMID 26824392]; RAB8B (IntAct/BioGRID) [PMID 28514442, 33961781]; RAB9A (IntAct/BioGRID) [PMID 28514442, 29568061, 33961781, 34079125]; RAB9B (IntAct/BioGRID) [PMID 26186194, 28514442, 33961781]; RABGGTA (IntAct/BioGRID) [PMID 28514442, 33961781, 35271311]; RABGGTB (BioGRID/HPRD) [PMID 12535645, 33961781]; RASEF (BioGRID) [PMID 33961781]; RNF123 (BioGRID) [PMID 29676528]; RPN1 (BioGRID) [PMID 34079125].
CHML interacts with SEC61B (BioGRID) [PMID 34079125]; SEC62 (BioGRID) [PMID 34079125]; TMPRSS4 (BioGRID) [PMID 34709727]; TRIM25 (BioGRID) [PMID 29117863]; TRIM67 (BioGRID) [PMID 36215168].